L-Tryptophan hydroxylase 2 (TPH2)
Therapeutic Target Database, literature-reported target

Gene: TPH2
Synonyms: Tryptophan 5-monooxygenase 2; Tryptophan 5-hydroxylase 2; Neuronal tryptophan hydroxylase; NTPH
EC number: EC 1.14.16.4
Function: Rate-limiting enzyme in the synthesis of serotonin (5-hydroxytryptamine, or 5HT). Has functions in peripheral tissues, including the maintenance of vascular tone and gut motility.

Drugs by highest clinical status
Investigative: 6-fluorotryptophan (inhibitor); fenclonine (inhibitor); alpha-propyldopacetamide (inhibitor)
